Organism: Homo sapiens
Source: miEAA, miRPathDB GO Molecular function mature

microRNAs (1):
- hsa-miR-877-5p

microRNA set: ubiquitin-like protein-specific protease activity
